Organism: Mus musculus
Source: miEAA, miRTarBase mature

microRNAs (12):
- mmu-miR-136-5p
- mmu-miR-297a-5p
- mmu-miR-297b-5p
- mmu-miR-297c-5p
- mmu-miR-301b-3p
- mmu-miR-466d-5p
- mmu-miR-466f
- mmu-miR-466f-5p
- mmu-miR-466i-5p
- mmu-miR-466k
- mmu-miR-466l-5p
- mmu-miR-541-5p

microRNA set: Mfap3l
